Set: negative regulation of axon extension involved in axon guidance
Species: Homo sapiens
Database: Harmonizome dataset GO Biological Process Annotations
Description: Any process that stops, prevents, or reduces the frequency, rate or extent of axon extension involved in axon guidance. (Gene Ontology, GO_0048843)
Link: http://amigo.geneontology.org/amigo/term/GO:0048843
Set type: biological process
Association: gene-biological process associations from curated gene annotations
Measurement: association by literature curation

Genes (9):
- SLIT1 (slit guidance ligand 1)
- WNT3 (Wnt family member 3)
- SEMA5A (semaphorin 5A)
- SEMA3A (semaphorin 3A)
- WNT3A (Wnt family member 3A)
- WNT5A (Wnt family member 5A)
- NRP1 (neuropilin 1)
- PLXNA3 (plexin A3)
- SEMA3F (semaphorin 3F)
